negative regulation of isopentenyl diphosphate biosynthetic process, mevalonate pathway
Candidozyma auris, Gene Ontology annotations

Any process that stops, prevents or reduces the frequency, rate or extent of isopentenyl diphosphate biosynthetic process, mevalonate pathway.

Identifier: GO:2001211
Synonyms: negative regulation of Ac-MVA pathway; negative regulation of acetate-mevalonate pathway; negative regulation of isopentenyl diphosphate anabolism, mevalonate pathway; negative regulation of isopentenyl diphosphate formation, mevalonate pathway; negative regulation of isopentenyl diphosphate synthesis, mevalonate pathway
Parent terms: is a negative regulation of nucleobase-containing compound metabolic process; is a negative regulation of small molecule metabolic process; is a negative regulation of phospholipid biosynthetic process; is a regulation of isopentenyl diphosphate biosynthetic process, mevalonate pathway
Regulates: negatively regulates isopentenyl diphosphate biosynthetic process, mevalonate pathway
Aspect: biological process
Evidence codes: IEA electronic annotation

Genes annotated directly (2):
- B9J08_003383: acts upstream of or within, IEA
- B9J08_003611: acts upstream of or within, IEA
